Type I Cell Of Carotid body - Skin
Homo sapiens, Enrichr library HuBMAP ASCTplusB augmented 2022

Set type: marker genes of a cell type
Resource: https://hubmapconsortium.github.io/ccf-asct-reporter/

Genes (101):
ADAMTS17, ADGRG3, ANKK1, AOC3, ARHGEF15, ARHGEF16, ATG9B, AVPR2, B4GALNT3, CACNA2D2, CAMSAP3, CAPN11, CARMIL3, CBFA2T3, CCM2L, CDC42BPG, CNTFR, COX4I2, CPLX1, CRACDL, CRACR2B, CRHR1, CRTAC1, DCST1, DENND1C,
DRD2, DSCAML1, DTX1, EDAR, EFCC1, EMID1, ENTPD2, ENTREP1, ESPN, ESPNP, FBXL16, FLT4, FOXI2, GATA1, GFRA3, GJA4, GPD1, GRIK3, GRIN1, HID1, HSD11B2, KANK3, KCNC3, KCNK5, KCNQ1,
KCNQ4, KIF12, KLK14, LCN10, LHX6, LMTK1, LMX1B, MAPK15, MAPK4, MYO7A, NKD2, PCP2, PDE2A, PDE9A, PHF24, PLCB2, PLIN4, PPP1R1A, PPP1R1B, PRODH, PRPH, RASGEF1C, RP11-392E22.9, RSPH1, RUNDC3A,
RYR1, SCN4A, SCN4B, SEMA3G, SEMA5B, SERPINF2, SH2D3C, SMIM10L2A, SPDEF, SPNS2, SRCIN1, STAC2, STRCP1, TMEM63C, TMEM74B, TNN, TP73, TRABD2B, UNC5A, UNC5CL, USH1G, VSIG2, VTCN1, WNK2, YBX2,
ZMYND15
